Organism: Homo sapiens
Source: ChEA3 tissue library, upper GI
Content: genes co-expressed with the factor in samples of this tissue

Co-expressed genes (300):
SPNS3, C3AR1, HLA-DRB4, PTPRC, HLA-DPA1, AIF1, MS4A7, CD300A, HLA-DRB3, C1QA, HLA-DMB, CD74, MNDA, HLA-DRA, DOK2, C19orf84, RP11-43D4.2, HLA-DQB1, RNASE6, HLA-DPB1, C1QB, BMS1P16, TYROBP, LGMN, HLA-DMA,
HLA-DRB1, CYBB, SRGN, CD200R1, SAMSN1, JAML, CCR2, FYB1, AOAH, C1QC, FTL, CD14, FCER1G, WAS, CST3, CSF1R, SESN1, CSF2RA, PARVG, RGS1, PKD1L2, MS4A6E, CD86, EBI3, KCNK13,
RP3-341D10.1, RPL12P31, RP11-147K6.1, AF228730.13, TPT1, MAF, DCANP1, CTD-2396E7.7, MTCO1P28, LILRB3, TCP1P1, CARD16, ADAP2, TRPC5, TPT1P10, RPL30P7, SRMS, SOX5P1, SAT1, RPL21P67, TIPE2, GPBAR1, RUBCNL, PREX1, RPS7P12,
AC009091.1, CXCL16, MPEG1, RP11-501M7.1, CTB-60B18.23, RP11-129H15.4, RP11-122G18.9, OR7E106P, NPM1P51, NUTM1, DNAJA4, SUB1P1, CASP1, SETP11, RP11-2G17.1, LAIR1, RP5-836E8.1, NCF1C, RGS2, SIGLEC7, CEACAM4, SMAP2, TTLL13, CLEC10A, LST1,
NLRC4, CCL3L3, TRH, CD4, RPL27AP8, HSPD1P10, CXCR4, FTLP2, CEBPB, SIGLEC9, AC068657.2, CCR1, RP11-24H1.1, SIGLEC12, STAB1, MAP3K8, LACC1, FTLP3, LY86, HCST, CCL3L1, PNMA5, DPEP2, LAGE3P1, CTD-2192J16.22,
CCL3, LAPTM5, FOLR2, CTB-47B8.5, OTULINL, CD33, CD53, THEMIS2, RP11-395C3.1, IRF8, CEBPA, MS4A4A, LILRB5, TAGAP, TNFRSF1B, ICOSLG, EVI2A, PLD4, MRPS30, GPR183, C9orf72, BID, RPL12P41, IL18RAP, GLIPR1,
RPS12P23, LCP2, ITM2B, CD300LF, BAG3, GMFG, MS4A6A, DSTNP2, KLF2, CHI3L2, TFEC, TTYH2, VSIR, IL3RA, CALHM6, RUNX3, POU2F2, RP11-215A21.2, GRM1, VMO1, LRRC25, CLIC2, SLC40A1, AC006445.7, RGS18,
CTD-2207O23.10, TLR4, EEF1DP7, FCGR1A, GK, ITGAM, IER5, CREM, RP11-613M10.9, RP11-232L2.1, TLR8, RP11-809N15.3, EPB41L3, MOGAT1, CPVL, NCF2, IL10RA, H3C4, RP3-522P13.2, LPAR6, RBBP6, TNFRSF4, TLR6, HRH2, PKIB,
GIMAP5, HNRNPA1P42, CXorf38, CYTIP, FPR1, BIN2, NPL, IGFLR1, KCNH5, ZNF257, NPC2, SLC2A14, VSIG4, RP11-490G8.1, ATF5, PMAIP1, ARHGAP9, U47924.6, RP11-15J10.1, ETS2, SOWAHD, HERPUD1, RPL23P10, FGR, HCLS1,
ACSM2B, HBEGF, SLC2A3, FLI1, USP29, CD163L1, NAT1, PIM2, HCK, HES1, ADAM5, FTH1, GCC1, LILRB2, MYO1F, ITGB2, HSP90AA1, CCL4, NR1H3, SPI1, HPGDS, TRIM34, RIN3, SERPINB9, ZNF603P,
F13A1, RP1-232L22__B.1, GADD45A, LTC4S, HSPB1, ARHGEF6, ARHGDIB, BANF2, FAM78A, GPR34, TNFSF4, LIMD2, RPL10AP2, GPR108, NHEJ1, LY96, BHLHE41, NAIP, CREBL2, SGK3, ZBTB43, MERTK, NINJ1, BATF3, RASSF4,
P2RY6, RPL9P28, PIK3CG, CXCL10, LYVE1, CHRNG, AMPD3, BSND, WBP1L, RNASET2, PILRA, MON1A, SGK1, RPL21P107, TBXAS1, PPP1R3D, RGS16, PRDM9, PYROXD1, TECPR1, RP11-298I3.5, RPL5P9, HHEX, CD300LB, CCDC152

Transcription factor: MAFB (MAF bZIP transcription factor B)
